Gene set: Rfx6
Species: Mus musculus (genes given as human orthologs)
Database: Harmonizome dataset JASPAR Predicted Mouse Transcription Factor Targets 2025
Description: regulatory factor X, 6. The nuclear protein encoded by this gene is a member of the regulatory factor X (RFX) family of transcription factors. Studies in mice suggest that this gene is specifically required for the differentiation of islet cells for the production of insulin, but not for the differentiation of pancreatic polypeptide-producing cells. It regulates the transcription factors involved in beta-cell maturation and function, thus, restricting the expression of the beta-cell differentiation and specification genes. Mutations in this gene are associated with Mitchell-Riley syndrome, which is characterized by neonatal diabetes with pancreatic hypoplasia, duodenal and jejunal atresia, and gall bladder agenesis.[provided by RefSeq, Sep 2010] (NCBI Entrez Gene Database, 222546)
Link: https://ncbi.nlm.nih.gov/gene/320995
Set type: transcription factor
Association: target gene-transcription factor associations predicted using known transcription factor binding site motifs
Measurement: association by computational motif search

Genes (2500):
SYCP3, PRAMEF7, SPIN2B, KRTAP4-1, KRTAP4-5, ZNF34, PRL, VN1R5, ZNF429, SPOP, SSX4B, KLK1, CSTA, OR4C15, FBXW12, KRTAP4-3, DEFA6, MSANTD5, IFNA7, MAGEA10, KRTAP29-1, OR2AG2, KRTAP10-11, KRTAP5-2, KRTAP13-3,
SERPINA3, MRGPRX1, LOC107987479, GSDMA, CHIA, OR5P2, KRTAP5-11, OR5AN1, LILRB5, MAGEB6, PDCD4, OR4B1, SLCO1A2, OR8G5, HSD3B1, CYP3A5, CD209, EIF1AY, ALYREF, RBMY1D, SLFN12L, OAS1, SERPINB6, ZNF845, CES1,
RNASE3, CLDN34, OR51F1, BHLHA15, PCDHB5, BUB1B-PAK6, H2BC13, FAM9B, NGF, FPR2, PRSS41, ACKR2, HSPBP1, LY6S, SPNS1, SERPINB3, TP53RK, OR5B3, OR4D2, SLC22A9, MVD, BPNT1, ZNF233, DPEP2, CLSTN1,
OR8K3, CATSPERG, EPOR, STK4, CES2, RNASET2, H2AB2, SERPINB9, FLYWCH1, PZP, NLRP4, PPY, CDPF1, CLEC4C, CABP4, NXN, ANKRD54, TAAR8, SH2D1B, CEPT1, DRAM2, CTDSP2, PRTN3, PLPPR3, SERPINB1,
CTRB1, ROMO1, OR4A16, TRMU, SPATA31F1, HNF1A, LEFTY1, MPP2, SIRPB1, BST2, HFE, ZP3, H2AL3, CBR1, RLF, SLC48A1, UNC13D, AKAP13, RNF139, DMAP1, SFR1, PDE6G, KRT6C, GSTM1, KIF1C-AS1,
PTPRU, LOC112694756, EGFL7, VPS13A, PLP2, CFAP54, GORASP1, TTC21A, COPZ1, KRT4, NLRP9, PRDX5, OR14C36, CCL8, OR7G1, CTTN, DUSP28, SERPINA1, NEDD9, ZNF780A, IFIT3, MGAT4D, ACD, IL11RA, DTD1,
DHRS7, KRTAP4-12, PRKAR1B, JAK3, TFAM, SERPINI1, DNAAF6, IRGM, THEM5, KLRC1, REG1B, AMH, SENP2, SPAG6, CXADR, SCAF1, H4C15, FNDC11, SGO2, POTEA, BHLHE40, SGCG, HBA2, NFS1, EGFL8,
CLDN9, TET3, NINJ2, PRKCA, PTGES2, PDCD10, PKD1L2, OR3A1, ANG, FAM25G, CD200R1, OR2H1, SLC38A1, CFL2, OR6B3, CGN, GBP6, SUMO2, OR2AK2, OR10G9, CD300LF, NT5C3A, DDN, SAXO4, DNAL1,
PLA2G1B, WDR90, SEMA5B, CIMIP1, OGFR, ORM2, CEP164, ZCCHC9, AK7, RFX1, TEAD2, SLC12A9, SPEF2, ARTN, SFSWAP, SLC19A1, IP6K2, AKAP14, DIXDC1, EPPK1, L1TD1, CNOT3, EIF2B2, KRT5, BMP6,
GNPDA1, CTAG1B, MPPED1, TSPAN31, DNAH7, CXCR5, NUDT11, CXXC1, MYO15B, ACOT1, SLC30A2, SMIM26, DNAJC5B, ELMOD2, EMC9, MORN1, RER1, CDK16, SPDYE21, CSDC2, PUM1, SLC7A3, SND1, PPRC1, SLC23A1,
SNRPA, BHMT, CDC42EP5, C1QTNF1, C1QTNF5, SCG5, ADAM9, TM2D2, GALNT18, UCK1, MCM3, PPP2R1A, OAS2, SPINK9, PRR23B, ANKRD37, KRT15, SEMG2, PCDHGA5, PM20D1, FAT4, ISLR, ISLR2, LRRC71, GLS2,
CYP4F12, UBFD1, EARS2, CSTPP1, ARID1A, TOMM70, MINDY4, ENDOG, NRK, ZCCHC2, KAT6A, ISYNA1, TAS2R46, NANOS3, CNOT6, PRR15, ZKSCAN4, NLRC3, TMEM184B, PARVB, SMPD3, TMEM45A, CNMD, SLC25A12, HNRNPAB,
HELZ2, UGT1A7, RADIL, OR10Q1, AKAP12, DNAAF5, YIPF6, RAB37, PXDN, CPVL, CC2D2A, ZPLD1, OR14A2, PLEKHG6, LAMTOR2, LGALS3, OR8D1, CARD6, FGF12, DNER, SLC27A5, GAREM1, ZNF274, TIMP4, KDSR,
TAS2R14, COXFA4, NKAIN4, ASXL1, TEX13B, PKHD1L1, SLC9B2, FEM1C, AASS, MBD5, SMPX, RETNLB, CETN2, NSDHL, SLC17A6, SULT2A1, GLRX5, RIN2, RSPO1, COL12A1, H2AC4, COASY, NDUFB3, HYCC2, JSRP1,
EI24, FAM171A1, AATF, PARD3, SOAT2, LY6K, PPP1CC, GBGT1, COL6A5, RUFY4, EIF4A3, SKOR1, LRIG3, PSMB5, ENTHD1, PMAIP1, PIP5K1B, EZR, FGF13, ATP5MC2, OR4C45, ATP1B3, PRPH2, NCAPG, SEPHS2,
RTL8C, ENO1, HSPE1, PIK3R1, OTUD3, TUBGCP4, TM4SF20, ZFPM2, ENPP5, SLC7A6, OTOG, TLR7, GOLGA4, U2AF1L4, GPR61, CREB3L4, PSMD7, CD6, SEPSECS, NOXA1, SLC10A4, FGFBP3, WDR41, KLHL34, TERT,
RPH3AL, APOL3, FSD2, C4A, PSMA2, MRPL32, OR5AL1, ZFP92, CEP44, FBXO8, TPD52L2, SLC6A3, QARS1, ZNF839, ENY2, INPP5J, COX8A, REEP4, PLIN4, PRPF31, TFPT, P2RY14, MSRB2, CLCNKA, FUNDC1,
AGBL3, PTDSS2, COQ8B, QSOX2, YPEL2, CHMP6, TBC1D19, LYRM7, DNAH6, ZNF213, ARMC12, FAM47E-STBD1, TMEM140, MYCBPAP, AREG, TGFBR3, MDH1B, FASTKD2, MAP9, DYNC2I1, PLAAT1, HPX, NPAS2, SH2D2A, TMPRSS2,
CNGA2, HOMER2, ZC3HC1, CDAN1, CCDC39, MAGEB2, ODF2L, SIGLEC16, CHEK2, PABPC4L, AMPD3, LRRC49, SPATA17, TUB, CALM3, ANO6, EGFL6, PPEF2, STXBP6, KLK12, DNM1L, ADAMTS5, SELENOP, COQ4, B3GALNT2,
UNK, PANX1, ZDHHC1, KRT10, TMEM143, CLDN12, FOXP2, PDZD4, FAIM, POFUT2, BCL2A1, SLC25A21, OSBPL2, EXO1, SMAP2, PLEKHB1, HEG1, TMEM25, PCSK6, WDR49, CLEC9A, CCL27, CFAP68, TMEM106A, COPS3,
LY6G6C, PXYLP1, TANK, GPR55, MARCHF3, ZMYND8, KLHL42, CRYZL1, ITSN1, GNAT1, OR51B6, ABCD4, MROH9, OR4C5, TEKT2, NRIP2, KIR2DL4, GRHL2, KCNMB3, KRT76, TPCN2, ALKBH3, MRPS18A, PEAK1, NUDT19,
SEC14L2, ACE, GSDME, FSD1L, ALDH3B2, CEP290, PIAS3, RPS6KC1, GPC3, CMSS1, SLC25A23, DGAT2L6, UCMA, ZNF580, ALPK3, FSCN3, TAF9, EDRF1, NOL7, FAR2, LIN54, GMEB1, OR56A4, HNRNPC, MINK1,
REXO2, APRT, RADX, MTMR6, UNC13C, NMUR1, TEX44, SEM1, TNS3, CATSPERE, ENO4, HSPA12A, PAM16, RGS2, TRDMT1, CRTC1, FHOD1, PTBP2, G3BP2, PRSS2, DGCR2, MYLK2, BOP1, SERTAD3, SVBP,
FANCG, IFT88, SRARP, EIF2D, MORC2, PITPNM1, SMIM22, RPS6KA4, AGER, PA2G4, CHRNA1, RNF113A, HS6ST3, HLA-DRB5, MUSK, MTHFSD, NPY4R2, THRB, KLRB1, GDPD1, IFT56, PARL, CASQ1, ESD, TTF2,
NFE2, PGPEP1, TRAPPC11, RWDD4, KPNA1, CORIN, FMNL1, CHADL, ACOT12, PSMA3, ITM2B, DPP3, PIEZO2, SCN1B, ASDURF, ATP5ME, TNFSF14, CHD8, SLC41A1, NUP107, ZFP37, RNASE9, LRP5, TMEM209, GPX4,
TOMM20, CCT2, ABCA9, COPRS, PDILT, NNT, RIOK2, MTERF1, TFG, GEMIN4, CPSF1, HSPA14, MSANTD7, KLHDC3, HMGCR, RXFP1, CAPN6, TSBP1, SELENBP1, RPS8, SCMH1, FARP1, MKX, GAPDH, FBF1,
PDK2, CALHM5, SLC2A7, RCAN2, CDH17, BLCAP, CHCHD4, TBC1D8B, SPATA4, MRC2, MCOLN2, C1R, CHD6, OR56B2, RIPOR2, STMND1, TMEM138, CYB561A3, PTOV1, GRIN2A, ASPG, HSH2D, CPLANE2, OR4C12, MMP12,
KDM3A, TMEM39B, DENND1A, AARS2, PPP1R17, FRG2C, TTI1, RPRD1B, GRID2IP, ARHGEF40, OR51V1, TSPOAP1, MC5R, VSIG10L, ATP6V0D2, KRT71, ZNF724, ZFAT, SP140, ZNF469, C1QC, SP9, DPPA4, MC3R, DSCC1,
GDNF, SEC16A, FBXL5, SLC9A3, PITRM1, TIGD5, PRCP, DDIAS, ALPK2, SIGMAR1, RBM41, MTURN, RSBN1L, UGCG, FAM246A, DCP1B, VAT1L, GBP2, TAGLN3, MAP4K5, MYBPHL, EPC2, MYLIP, EFS, HGH1,
KRT23, AKR1B10, DEFB119, PAGR1, INPP5K, PLCD3, ACBD4, NTRK1, RCAN1, ITPKB, SPESP1, DMAC2, TIAL1, NUBPL, LNX1, PHF14, LRRIQ1, TARP, FLNB, CD40LG, GNAL, PCDHA6, TRIM43B, PARP10, GPAM,
SLC46A2, GPR37, PROM1, OR8B12, STOM, GP6, GPR137C, IL2, SYNPO2, XBP1, CYP2A7, MOGAT2, CCT7, COX6B1, CARS2, PPP1R2B, TGIF2LY, RXFP4, SH2D3C, BCL9, CCNB3, S1PR5, CD55, LRRC14, RECQL4,
OR10G6, SPRED1, GYS1, URGCP, ING3, STRIP1, HOXB5, LIM2, MFSD1, TEX264, FAM110A, ZBTB32, CYTH1, NDFIP1, TMEM119, SYNGR3, COPS7B, FAM133B, DRC11L, TBC1D16, CCDC40, ADAMTSL5, SGCB, LAMA4, PHF11,
AKR1A1, STING1, ARRDC4, WDR45, SLC17A1, ZPR1, LAYN, SLC5A1, FEV, TEDDM1, ACSF2, SERPINA6, DUSP18, KIF19, CACNA1H, NR1H2, HERC6, OR52R1, SMPD2, TNFAIP8, PPIL6, ITIH3, COBL, LTA, ACO1,
TRIM5, ATP6V1D, SYNGAP1, E2F4, LRIF1, PLSCR1, TNNI3, SHROOM2, PLA2G2A, MAPK3, MOGAT1, RABAC1, TNFRSF8, JKAMP, L3HYPDH, KNG1, CERK, LMAN1L, MIA3, ALDH1L2, LHX5, EFNA3, CCNY, LDLRAD3, GPRC5B,
LGALS12, HINFP, JADE3, KCP, TSSC4, TMED1, ZNF286A, BPIFA1, FAM111A, OR13A1, SAR1B, SEC24A, MLXIPL, SOCS3, MCCC2, MCCC1, RIPOR1, TSGA13, CKS1B, PON2, TAFA3, EPS15L1, ZC4H2, CDKN2AIP, CRABP2,
VCPIP1, GPER1, ZNF385A, ALG8, POLR1D, SDHA, CCDC127, B4GALT7, SNX22, RASSF3, CECR2, RELL2, DNAAF3, ADGRE5, TFAP2A, RAB3IP, STEAP3, RABGAP1L, ESRRA, MAP6, PTPRK, RAN, GRK6, INKA2, ZNF45,
COX5B, CCL2, SMIM33, CLIC1, TAF7L, PRDM4, RNASEL, TSPAN11, TLE2, HSPD1, KDELR2, ISCU, SART3, PRKCSH, SLC6A2, MYADML2, PRDM14, MMP28, SLIT3, SCGB1A1, IBTK, RUNX3, SNAP91, ATP11C, BOLA3,
COMMD7, ENG, SOD3, PPP1R16A, GARIN1B, DNAJC7, PTK7, CCDC150, INSYN1, NAT8, RUVBL2, CSRP1, COL4A4, COL4A3, TRPC5, OR10X1, NABP2, RNF41, UCHL1, POLRMT, TICAM1, PHLDA2, PABPC3, SIRT7, FOXA3,
TNS1, RRP1B, KCNJ13, LTBP3, IL2RB, NPHP3, OPRK1, TSPAN2, MYCN, ZNF747, TNFRSF14, ASB14, TGM1, EMC10, GARIN5A, PSENEN, KRT2, CMTM2, TCF7L1, ZNF561, PPP1CB, UHRF2, NIF3L1, CD276, KLHDC7A,
TSLIG1, USP36, JMJD4, TXNDC15, OR1N2, SFT2D3, UBE2S, BTN3A3, CLDN14, NOC3L, RALGAPA2, SBSPON, SPIB, PRICKLE4, RIMBP3C, PPM1J, FLT1, HOXC13, RAB43, HOXC5, SFTPA2, ENTPD4, MMACHC, PGAM4, PNMA1,
GDAP1L1, RBM15, GPR108, SBF1, VRK2, ATP6AP1, FBN2, SCNN1A, SLC22A13, CEBPZOS, XPNPEP3, ST13, CFH, OR4C46, LY6G5B, OR5H15, TMEM150B, RRP15, AMBRA1, REXO4, FCER2, ASCC1, ZCCHC17, SNRNP40, OR52K2,
PCBP3, PTPRA, CEBPG, HSD17B13, SDE2, S100PBP, YARS1, TBATA, TMEM109, AXDND1, IGFBP2, RPL29, PRRX2, SRP54, DNAJC1, GPR142, SNX1, CIAO2A, SEC14L1, PDCD7, PCSK1N, COPS2, APTX, ZNF365, VSNL1,
MOCOS, DRC1, DNAJC10, FBXL13, FAM151B, ARMH3, IL11, TMEM190, RBM24, CCND1, TPTE, TSPAN32, GFER, CCDC60, SSB, CIMIP7, MTO1, CAMK1, PRR32, CDHR1, GPBAR1, EIF1B, DYNLRB2, WFDC13, NVL,
DRC11, PER2, ABHD16B, PPP1R14A, OTUD1, BNIP2, APOO, FAM90A19, BCL11B, IQUB, NEK5, SARM1, PDE6C, DAG1, CIDEA, BCORL1, WDR91, SCRN1, KLHL3, VCP, PRCC, TTLL1, SETSIP, PTK6, TMEM151B,
FER1L5, BICRA, DLX2, SCN7A, CACYBP, PER3, NKRF, FUCA2, CRYGS, PRR19, ERG28, ATRN, DNAAF9, GINS3, AKIRIN1, SORBS1, UBA6, RNF223, MYG1, ACTR6, NUP58, HAVCR1, ECH1, TRAF3, NXF1,
EQTN, ATXN3, CEP112, CALML5, FRZB, HLA-DOA, INS, CIROZ, DFFA, MESP2, NEK10, TIMM8A, SYNGR4, UPRT, SLAMF1, USP30, CCDC157, SF3A1, UBXN11, TUBGCP6, PCYT1B, KCTD17, PDE3A, RNF128, TDRKH,
ACTR10, COX19, SOX13, DEFB136, TXNL1, WDR7, IRF2BP1, LCORL, TUFM, ESYT2, RIOX1, DEFB116, DDX59, FBXL18, SYT15, MED16, MTHFR, CDKL1, ITGAL, TRAF3IP3, BOD1L1, DZIP1L, VPS37C, RCAN3, TMEM248,
PMCH, GIMAP6, BLMH, PRSS56, IFT27, ASCL5, TAF1L, TAC4, CPA2, ITPRIPL2, FBXO16, TSNAX-DT, CCNB2, HMMR, NUDCD2, NR1I2, GRB7, WDR13, CRNKL1, CFAP61, ICAM5, MARVELD2, PCSK4, OR11H6, PWP1,
PIK3AP1, PHKG1, FBXO47, DAZL, GTF2H1, HPS5, ZCCHC4, TMX4, HEATR4, IL6, TMEM106B, AURKAIP1, ATAT1, SERPINF2, CEP97, NT5DC3, MTPN, PQBP1, TIMM17B, ITGAX, HRC, BTBD9, RIN1, ORC4, ARHGEF2,
CHST15, LCE5A, TIGAR, ANXA9, CCDC57, COG7, RAD54L, POMGNT1, ARHGAP29, ADA, SEC13, NACAD, RSPO2, SQOR, KIF1B, SGPP2, SRRM3, APOA1, SYNJ2BP, VPREB3, SHC3, IAH1, NOCT, EIF2S1, CD2,
CEACAM20, ALG9, UGT2A2, TYW5, M6PR, ARR3, CWC27, PRPF39, BTNL9, GOLIM4, ZMAT2, PAX8, PATE4, STIM1, PRR36, NPR2, TEKTIP1, TMEM50B, TMEM154, ZNF112, KRT28, SESN3, OR7G3, SFXN4, DNAJA1,
MSLN, COLEC12, EFCAB5, MRPL15, PPP5C, TMCO5A, SLC13A3, SH3PXD2A, FXYD7, HEATR3, LENEP, PTPN4, ISG15, PTPN7, MYCT1, ADSL, MRPL37, BPIFA3, WDR73, ATG4A, SLC39A12, PXMP4, INO80B, DRC5, SPOPL,
RHOF, ACTMAP, IGFALS, HSF1, KRTAP7-1, LZTS3, ATG2B, ZNF426, NETO1, USPL1, PTPRJ, OR7A17, PCYOX1L, ZNF281, DEFB132, TMED10, GABRB2, ITGA8, HERC3, SRMS, STMN4, GATD3, MAPK15, PLA2G2F, GGT5,
CHRND, LDB2, CYTIP, GNPTG, SSU72, L2HGDH, DMAC2L, GPNMB, LTO1, TMEM126A, PPP1R15B, NEURL3, COPZ2, MAPK4, PNPLA1, TRPM7, SPATA7, ATOH7, GTPBP4, RREB1, COIL, PRRG4, MGST1, PLRG1, CD59,
TULP4, SMTN, SLC19A2, CALML4, CYP8B1, ARX, WFDC3, U2SURP, KATNAL1, PRRT4, B3GAT1, RGS7, ASPM, RPS6KL1, RLN3, PYCR1, SF3A3, PSMC4, SCN3B, LAMP2, GPN1, TMEM106C, GRSF1, PNISR, MPC1L,
MTMR7, BSPH1, MED23, JAM3, GSX2, ACOX3, RCCD1, MIIP, MUSTN1, TMEFF2, ZNF24, SYT14, CEBPA, KATNIP, KLHDC9, DPY19L1, LIN28A, GDPD5, APOBEC4, SLC60A2, GIMAP1, TUT1, KCNT2, PPIL3, USP9X,
PDPR, G6PC3, MAB21L4, CEP131, EFCC1, NEK2, NME8, UBE2L5, DEXI, PDE2A, TLE3, RUVBL1, GJD3, BZW1, SLC38A4, DERA, SSMEM1, SUPT5H, CATSPERZ, UBAC1, CCL4L2, SLC34A3, LDAF1, GAB2, NEURL4,
TJP3, DPYS, CELA3A, AK1, EFCAB7, TP53BP2, TXLNG, KCNE3, PERP, ZFYVE26, SRPX, LPL, WFS1, PPARGC1B, SLAMF8, SLC16A12, ADAMTS17, MESD, TLNRD1, ACTRT1, NPAS1, IGF1, PPFIA4, GPRC5A, DOP1A,
YEATS4, XKR7, METTL13, SIRT1, ABCA4, KLHL24, LRRC59, DRC4, NDUFB11, TYW3, KIAA1614, DCLRE1A, NHLRC2, RET, SEMA3B, RNFT2, C1QA, CLCN1, MCOLN1, SV2B, SLC2A4, ZDHHC23, SLC35B4, WAPL, MRGPRG,
PLXDC2, EHD3, TIE1, IL17RB, RRAD, RGS16, GATB, NUF2, OR10A4, VPS72, TREML1, CHMP5, RNF122, EDAR, EFNB2, TUBA1A, CRKL, HINT3, SNRPN, DIAPH3, DNAJC21, CNOT6L, CHCHD10, PANK3, HHIPL1,
CCR3, MRGPRE, CXCL13, DNAH5, FGFRL1, SMAD2, RASL12, KIFC3, RGSL1, RNF103, ZMAT4, N4BP3, TLCD2, THOC3, RTP3, FAM13B, CD207, KYAT3, WFIKKN1, KRTCAP2, OR5D14, PLCB2, ADCY8, FBRSL1, SHFL,
FASLG, TMBIM4, GTSF1, NLRC4, TTC6, TRIM69, SYBU, JAGN1, ADRM1, JUP, CDK9, ULK3, DAB2, YAE1, OR5T2, AZGP1, AIFM2, GTF2F2, GGPS1, ARID4B, WFIKKN2, XCR1, CCDC124, ENKD1, CBLL1,
SPATA2L, ERC2, KREMEN1, MRPS26, VSTM4, SLC30A10, DIABLO, PIGU, MEAF6, TNFSF15, PRR27, OOSP2, MAPK10, ATP13A1, ZNF638, ATP4B, NFILZ, ENDOU, SPACA4, OR4A47, ERICH6B, ANKRD61, THBS2, SF3B6, SNAP29,
PI4KA, ERGIC1, NUCB2, NDUFB8, FDX1, RTRAF, TAS2R10, HSPA9, PLPPR4, CDADC1, MRPS31, VN1R4, NIPAL3, PGBD1, SMIM39, PDF, CP, TMEM100, RBP7, FAM178B, TENM4, FAM174A, SCARF1, LSM12, NCAM1,
EPHX1, PIH1D1, ALDH16A1, DPYSL2, PNMA2, APBA3, MRPL54, ZNF496, B3GALT5, GARIN1A, EEF1D, JPT2, OR2T5, ATP2B4, MTX3, MICAL2, POLD4, FAM8A1, RNF17, MAP7D3, MRPS21, SERPINB10, CCDC170, ICAM4, TFCP2L1,
UHMK1, MAMSTR, ELP3, CDCP2, S1PR4, LRP8, CACNA1A, SH3RF1, PAK1IP1, EEA1, OR1R1, MYOD1, RORC, ANP32A, CERS4, TP53I11, MC4R, SMARCC1, AQP9, FAT2, CXCL6, PRIMA1, ARL11, SLC5A12, FCAMR,
MAP3K8, TMEM52, CIRSR, ENOX1, RRAGD, FAM86B1, SERINC4, AANAT, LPIN1, MSRA, NKD2, PID1, SIX1, DTNA, CHST4, PON3, PARPBP, RPUSD4, NUP37, ACKR4, CCDC30, PTPN13, DOC2B, ARHGAP15, TSLP,
GMNN, KCNA10, CD3E, ITGA1, SRFBP1, TARDBP, NDUFS8, DECR1, UBE2Z, ARLN, IST1, TMEM8B, FAM221B, RNF213, IFT70B, MAP4K3, INPPL1, UQCRC2, CNTN5, MANSC1, AP3M2, CCDC160, ZNF202, GSTT2, CYP2F1,
GGT6, SSRP1, EXTL2, SLC30A7, COPB2, SYTL1, ATP2B3, SLC44A5, GPRIN2, TRIM37, AGAP3, SLC6A9, PPIL2, BTBD17, ARHGAP20, ARF4, NOP58, UBD, ESX1, GPX2, UTP23, GRPEL2, KCNIP3, TAAR9, SCN4B,
PCSK9, HEATR5A, PTX4, USP20, ZCCHC12, COMMD9, MRPL49, TCP11X1, PTN, USP18, STX4, STX1B, MYBL2, ABHD8, ADAM22, PLAC8L1, SEPTIN11, CPNE2, ZNF574, ZSWIM5, ATP2A2, NANOS1, TUBB2A, MFSD2A, DPH5,
KLHL20, DUSP2, RAB3GAP2, ARHGAP21, CYP2E1, ACSL1, SDCCAG8, EXOC7, GPATCH3, KCTD3, DPY19L3, TMEM175, GAK, AMBN, CHCT1, KIDINS220, USP42, OBI1, SLC1A4, STUM, LMNA, SMARCAD1, ARMC2, GATM, MFN1,
ACRBP, P4HA3, ATF3, MRPS30, SSR2, NAALADL1, MAN2A2, PLEKHG3, KIF20B, KMT2D, CCDC9, OR56B1, DHX29, MTREX, TLE1, EIF3M, RNF114, ST6GALNAC2, MTMR12, PANX3, SLC25A15, COX6C, GAS2, MLIP, EXPH5,
HSPA4L, KNSTRN, TMEM47, PCDH18, POU4F3, TMT1B, ELAPOR1, EMC3, FANCD2, SLC29A4, NUP214, TMTC3, CMIP, UTP14C, SYT13, ARPP19, TMEM88, IGFBP1, ZNF511, ACSS1, ASB8, TMEM177, RLN1, TRIM26, NRN1L,
FNDC1, RPL35, RINT1, ERCC1, RBBP5, RIC8A, RNASE1, RPEL1, TSGA10, BIRC3, MICU3, PCDH12, RNF14, HDAC3, SYMPK, HYAL2, CLUH, ACTR3B, LMO1, SYNE4, GPR137, CHIC1, FLOT2, HNRNPUL2, TCL1B,
PLD4, EZH2, SLC29A3, LARGE2, RACK1, EHD4, ARMC7, HSPA12B, ISX, ABTB3, NRTN, TRIM45, CCDC196, POLR2M, PET117, KAT14, ANKRD53, TEX2, PROC, STK40, FAM199X, S1PR1, RUSC2, NQO2, PTGFRN,
PDZK1, CD160, PLPPR2, PCNX4, OR4C16, MICAL1, GRB2, CPOX, EFHC2, NTAQ1, AMFR, ADH7, SP6, ICA1, ARSI, CENPM, IFIT2, UBA3, NINJ1, C1QTNF3, TERF2, LNX2, CHMP2B, NAP1L1, MCOLN3,
KLC3, TPBGL, ANGPTL1, DHH, ZNF770, DPM2, PRRG1, VMO1, STPG1, KCNK18, LYPD1, MMEL1, TNPO1, KIFBP, CTDSP1, GOLGA3, LMAN2L, GAN, CCDC191, LDAH, WASHC5, PTPRT, DAPP1, FKBP6, NELFB,
NFX1, PDE6D, GSDMD, RAB7A, MPHOSPH9, MTRFR, SPZ1, ADAM12, COL6A3, PLAAT3, DBT, SLC2A8, CYP4F8, TRERF1, NPRL3, TIMM9, KIAA0586, RETN, GAL3ST1, SEC61A2, PRICKLE3, CEP15, CSAD, SYT5, CHRM2,
RINL, DMRTA1, BBS1, MRPL45, XDH, NARS1, ETV5, ANAPC7, TLR3, HOGA1, PLSCR4, DHRS7C, METTL18, FIRRM, ZC3H12D, TMEM86B, ADAM8, CD8A, UPF3A, GALNT11, DOK7, XRCC1, IL5, PDCL2, GM2A,
TERF1, MCM4, MOCS2, E2F7, RLBP1, BIRC6, WNT9A, KDM7A, TRAPPC5, CKAP2L, ARL16, HGS, UQCC2, SYDE1, ZNF804A, PIK3CG, LYPLA2, PLOD1, SLC24A4, ASPSCR1, GPRC5C, MEI1, TAFA1, HR, FHDC1,
SWI5, FUT9, BMPER, TEX13D, RAD50, LRPAP1, EDA, KAT6B, LGALS14, PIK3C2G, GADD45G, OR5C1, EVI5, GKN1, OSGIN1, CTNS, SHPK, DACH2, TRIP11, BEX3, CHSY3, TTC34, EIF3J, CX3CR1, NOL6,
OR10G2, RSPH10B, ADGRB3, OTC, POLR3A, PRADC1, TOX2, ALKAL1, SPHK1, OR10A3, INTS6L, BAD, DELE1, CNRIP1, RPP21, PRRT2, RDX, MSH3, ATOSA, SPINDOC, GSTT4, PRELID2, LNPK, PPDPF, DIDO1,
HECTD4, USHBP1, PLS3, CEP170, WFDC2, ADCY6, LYSMD4, H1-8, CDC42EP1, CLN8, FAM110B, MUC4, ADPGK, L1CAM, FXN, SPATA31H1, HEPACAM, ITIH5, OR5D3, OR52D1, MRPS25, DDI2, TBC1D4, GSTM2, RNF183,
IP6K1, CLCC1, NUTM2F, TMED5, KIF17, SH2D5, TRIM33, SLC24A3, TOR1AIP2, DDRGK1, MYO9B, NXT1, HIC1, OBSCN, SEC23IP, MAP3K13, SNTA1, HYAL3, RPIA, AZIN2, CCSER1, COLEC11, DPM3, CLDN19, VAPB,
GSTM4, EFR3B, SEMA6B, CCDC97, FZD8, ASB6, ZNF8, PPP1R8, ZNF266, LRRC10, LRIT2, CMC1, THOC2, SCUBE1, EPB41L3, SHISAL1, ZNF593, IZUMO1R, TDRD1, RASGEF1A, DEFB135, TBCC, NBEAL1, MCRIP2, KLHL14,
PDZRN3, MPHOSPH10, MCEE, GMDS, LRG1, GLDN, ANKRD13D, CELSR1, ADIPOQ, FRAT1, HCAR3, DMTF1, PRELID3B, ARFGAP1, IRF1, OSMR, SPDL1, GPX6, ADAMTS1, RNF126, ZBTB40, CLEC2L, RORA, EIF2S3B, ETFB,
TSSK2, FARSB, SPTAN1, B4GALT1, ADAMTS3, DNMT1, PEBP4, CCNO, ANKRD44, TRAPPC14, CUEDC2, ARHGEF37, NCAPG2, RHOV, MAP4K2, ARHGEF7, MARCHF5, FAABTP, CARM1, EFNA4, KLK4, TMEM87A, HNRNPA2B1, SERPINA7, HOPX,
VARS1, CYP1A2, RBM18, PCDHB15, CYP4F2, NPLOC4, DAGLA, EXT2, DYNC1LI2, TRPV6, SLC6A1, TRIM6-TRIM34, PLCG1, WNT11, HMBOX1, INTS9, SNRNP25, ISCA1, RALGDS, CXCL12, C1QL1, GRK1, ALCAM, KRTAP3-3, ZDHHC2,
STAC, SDR42E2, TTC29, NUP188, PAG1, DOLK, RFC4, NCS1, BAG4, LSM1, FABP6, RNASE12, HSPB7, VPS26B, FAM221A, ABO, KCTD16, PDE10A, GALNTL6, PARN, SACM1L, MRC1, SAXO1, TRPT1, NUDT22,
KRTAP15-1, OR52N4, OR10AD1, OTOP2, DAND5, DIAPH1, S100A2, PARP14, MYO7B, HSF5, RPS20, TINAGL1, NHERF2, OLFM2, CTDSPL2, N4BP2L1, HMGXB3, SSH3, PIM3, GPR139, COTL1, HTR3A, DPY19L4, DNAI3, PLSCR5,
ZDHHC8, ZNF488, ALDH3B1, CWC25, XRRA1, ALKBH2, STK32A, BCLAF1, PEF1, SLC7A8, CYP4F3, SLC37A2, TUBGCP5, METTL14, CD99L2, COQ9, ADAD2, SLC39A4, NEK3, TMEM45B, CLEC1A, ZAN, ERBB4, SLC13A5, RTCB,
GCNT1, TBC1D32, STIM2, GNG11, SAMD11, VPS37D, TBL2, SLC33A1, BICDL2, PKP3, UCN2, ZFP3, ATP7A, CHRNB1, ITGB3BP, LCN9, LONP1, VRK3, ASRGL1, DUSP4, SCGB3A1, PRKD2, LRRC1, SEC31A, SRD5A2,
TMEM221, SEC23A, PFKL, ESYT1, ZNF248, SRPK2, LGALS7B, CTNND1, LOC105378220, PNKP, SYT4, VOPP1, VSTM2A, SEZ6L, FAM117B, CTSK, ACAD10, CALY, TMCC3, INSR, ACVR2A, TOMM7, PLEKHB2, FAM110C, KCNN4,
CORO1A, TMEM64, MRPS24, SELENOK, SPAM1, KIF12, SYSRN, ZNF474, ZNF324B, NOVA2, POLR2F, LSM8, ABCB10, TEFM, PLXNA4, CA12, GABRR2, KCNJ9, USP19, GLYR1, UBN1, PRAF2, TC2N, APLF, ENTPD5,
TIMP2, RPS13, LYPD2, SHISA4, RSKR, ADAMTS8, GAPDHS, PDSS2, TRMT11, IL4R, HLCS, KIF26B, NUDT6, AFG2A, PTGFR, PDIA4, RPP40, NUDCD1, ORAI2, SPRYD7, NPY5R, VTA1, SLC75A1, PDYN, MT3,
IGBP1, CNTLN, EPB42, DEFB105B, MYDGF, TAS2R13, FBXO42, CRYGN, MYCBP, TBX20, UBE2Q2, SRGN, CYP2J2, POGLUT1, GPSM2, ABTB1, FNIP1, SYNC, GLT1D1, CLSTN2, NHLRC1, GOLGA1, ERGIC3, SGCD, AKAP9,
PVALB, TCF7L2, RTCA, SLC35F2, OR11H7, CCDC90B, SUDS3, DQX1, ANO4, MPLKIP, GOLM1, ELAVL2, MPRIP, NDUFA11, VMAC, PDPN, LAIR1, NME1, MTERF4, E2F1, GDF6, ACOT4, UBXN6, MFN2, ANXA4,
MPP3, PARD6A, KCNK2, MYL7, B3GNT7, DNLZ, LCLAT1, MMP27, TUBGCP2, FBXL20, RNF6, EML5, GAL3ST3, HSBP1, HMGCL, ADGRL2, KIF26A, CALCA, FSCN2, SLC24A1, ABCG1, ALK, EPHA6, AHNAK2, PLXNB2,
APOF, PGAP3, MTFR1, ARPC1A, ADIPOR2, PNPO, RAPGEFL1, FOXR1, KCNJ4, OCLN, WNT5A, CCDC186, DCT, MAK16, CHAMP1, LENG8, SLC39A8, ANKMY1, SLC49A3, COQ7, MRPL30, EMC4, FGL1, MKRN1, TDRD5,
CWF19L1, GRAMD4, CCDC141, CMYA5, FAM171A2, CENPF, ZNRF2, SCN11A, RAB40B, NHLRC3, AP5S1, RAET1E, LIN9, IFITM5, RAD54L2, B3GAT3, ZNF609, LIMS3, UPK1A, NOPCHAP1, DEGS2, RPUSD1, CHTF18, RMDN3, CTTNBP2
